GO term: positive regulation of cartilage condensation
Species: Gallus gallus
Database: Gene Ontology annotations
Description: Any process that activates or increases the frequency, rate or extent of cartilage condensation.
Identifier: GO:1902027
Synonyms: up regulation of cartilage condensation; up-regulation of cartilage condensation; upregulation of cartilage condensation
Parent terms: is a positive regulation of cellular process; is a regulation of cartilage condensation
Regulates: positively regulates cartilage condensation
Aspect: biological process
Evidence codes: IMP mutant phenotype

Genes annotated directly (1):
- SOX9 (SRY-box 9): involved in, IMP (occurs in dermomyotome) PMID:10340758
